Kinase: STRADB (STE20 related adaptor beta)
Species: Homo sapiens
Database: KEA3, STRING library
Content: functional partners from STRING

Associated proteins (320):
CMBL ANO3 ARL4A CATSPERT SRSF6 STK25 FRYL RAB6B JCHAIN SNTA1 LRGUK TNFSF10 LRRC27 RPS23 ETNK1 SRPK2 MARK2 TRIB2 JRK CAB39 DMTN PIM3 TSSK6 CCT3 CLN6
PRKAB2 LTA4H MAP1S TGFBR2 JSRP1 PRKAG1 HUNK BRWD1 FECH RASGRP3 TRAK2 TSSK2 STK3 TUT1 BUD23 STK11 ETNK2 ARPC1A RPS6KA3 PPP1R3B GSK3B SNCB CHFR IKBKB RPS18
AHSA2P STK11IP ARHGEF7 CCDC24 PRRC2A IREB2 TRIB1 ISCA1 YBX3 FLACC1 RRAS2 KAT8 PTP4A3 DIRC1 PARD6A RBBP5 WNK1 SCT EIF2B2 CYFIP2 IFT22 SLC16A9 ATP6V0B ITPKA TLK1
PTPA RPAP3 STK38L ZNF143 USP14 PLD1 ACSL5 RIN3 SYNGR2 PRKACA DGCR2 CAMKK1 IFI44L DSE UHRF2 ENY2 OPHN1 BRSK2 PLPP3 GABRB2 MAPK8 TRIB3 SLCO4A1 KCNJ15 ABCB10
CASP8 PAPSS1 AHSA1 WNK4 PAPOLG TRIM58 UNC13D RPS8 RNASEH1 STK24 PLEKHG3 TULP4 TSSK1B COMMD1 GABPA BPGM FRY MDFIC NDRG3 PHKA1 MARK4 NREP FAS EPB42 PTP4A1
PLD2 ZMAT5 HAP1 GPR27 VPS4B PIK3C3 MRPL54 PHKG1 MED16 RELA FUZ TENT5C FXYD1 TRAPPC10 DUSP22 SENP5 LDLRAP1 CAB39L CLIC4 ARHGEF6 KYNU APAF1 LACTB2 FPGT VPS25
WNK2 SLC27A4 SLC25A3 DENND1C TTK EPHA6 FXR1 GABRA1 REG3A NDUFB3 ARPC2 PRRX1 PHF19 RASSF8 GOLT1B PHIP SLCO4C1 MELK MZB1 SIK2 ADD3 SHQ1 PRRC2C ZBTB49 A1BG-AS1
SIK3 LAMA4 PPCS SAG VTI1B TMEM259 NIF3L1 PIM2 SNAP29 WAPL TAF12 SIK1 MSL3 ZNF34 BIRC3 PLOD2 CHORDC1 ARL15 MAP3K7 PCDH8 DHRS13 PRKAG2 STEAP4 ALS2 BHMT
SH2D1A EIF4G2 RPL5 RAB6A CAMK1G RBM38 RHEBL1 CKS1B TSSK3 ZDHHC17 NBEA SASH3 YOD1 PRKAG3 UBXN6 HIPK3 SEC23A TUT7 DOC2B DCAF12 PPCDC SLC27A1 S100A8 CASP9 HYCC2
PLA2G12B CSNK2A1 TNF HBQ1 NEK11 COMP PPP1CB DPYSL5 PSAT1 SLC44A2 BRSK1 STK40 ARPC5 PRKAA1 CLN3 STK38 STRADA JRKL WNK3 RPS6KA2 CSNK2A3 ZNF76 CASP7 RPS4X CRTC3
GMPR SESN3 SMCR8 PLXNB1 PIM1 PFKFB4 BAG5 CHUK CSNK2A2 TRAF6 MICAL2 CERT1 SIX4 PHKG2 PDHA1 EIF4A2 MTF2 PANK2 GNRHR STK26 BZW1 MOSPD2 FOXD4 BIRC5 CSRP1
SOAT1 ROPN1B DAPK2 COL11A2 RAPGEF2 PLAAT3 PRKAA2 TMOD1 GSK3A PPM1M ACOX1 ESS2 CAV1 SRSF5 TSSK4 ANKRD2 WRNIP1 MAPK9 ANKZF1 BIRC2 RPS29 MKNK2 OSBP2 ODR4 MAP3K8
AKR1A1 NIM1K PIK3CG DIABLO HASPIN ASPM CASP3 PRKAB1 SCYL2 ZNF544 PPIL3 SRSF4 PASK SNRPE NSUN5 TMEM237 XIAP CSRP2 AP3M2 PSMB3
